Organism: Homo sapiens
Source: miEAA, NPInter precursor

microRNAs (6):
- hsa-mir-99b
- hsa-mir-206
- hsa-mir-30c-1
- hsa-mir-122
- hsa-mir-6807
- hsa-mir-411

microRNA set: RNF213
